microRNA set: Camta1
Species: Rattus norvegicus
Database: miEAA, TransmiR Transcription factors precursor

microRNAs (2):
- rno-mir-212
- rno-mir-132
